Organism: Homo sapiens
Source: Gene Ontology annotations
Aspect: biological process
Evidence codes: IEA electronic annotation; ISS sequence or structural similarity

Genes annotated directly (4):
- ACTN3 (actinin alpha 3): involved in, ISS; IEA
- DLL1 (delta like canonical Notch ligand 1): involved in, ISS; IEA
- IGF2 (insulin like growth factor 2): involved in, IEA
- NACA (nascent polypeptide associated complex subunit alpha): involved in, ISS

GO term: positive regulation of skeletal muscle tissue growth
Any process that activates, maintains or increases the rate of skeletal muscle growth.
Identifier: GO:0048633
Synonyms: up regulation of skeletal muscle growth; up-regulation of skeletal muscle growth; upregulation of skeletal muscle growth
Parent terms: is a regulation of skeletal muscle tissue growth; is a positive regulation of developmental growth; is a positive regulation of skeletal muscle tissue development
Regulates: positively regulates skeletal muscle tissue growth
